Organism: Rattus norvegicus
Source: miEAA, GO Annotations indirect mature

microRNAs (1):
- rno-miR-200a-3p

microRNA set: ectoderm development (GO:0007398)
